Organism: Mus musculus
Source: Mouse Genome Informatics, Mammalian Phenotype annotations of single-gene genotypes

Genes whose perturbation gives this phenotype (3):
- Cyp11a1 (cytochrome P450, family 11, subfamily a, polypeptide 1): Cyp11a1<tm1Bcc>/Cyp11a1<tm1Bcc> PMID:12145347
- Fgf10 (fibroblast growth factor 10): Fgf10<tm1Wss>/Fgf10<tm1Wss> PMID:12941620
- Nog (noggin): Nog<tm1Amc>/Nog<tm1Amc> PMID:18028901

Phenotype: absent bulbourethral gland
absence of any of the small paired racemose (compound tubulo-alveolar) glands below the apex of the prostate in males, located posterolateral to the membranous portion of the urethra at the base of the penis, between the two layers of the fascia of the urogenital diaphragm, in the deep perineal pouch, and enclosed by transverse fibers of the sphincter urethrae membranaceae muscle; they secrete a clear fluid known as pre-ejaculate (Cowper's fluid), and are homologous to the greater vestibular (Bartholin's) glands in the female
Identifier: MP:0002770
Synonyms: absence of bulbourethral gland; absent bulbo-urethral gland; absent Cowper's gland; absent Mery gland
Parent terms: is a abnormal bulbourethral gland morphology
